# UGCUCCC

Organism: Gallus gallus
Source: miEAA, miRBase Seed family mature

microRNAs (1):
gga-miR-12207-3p
